Organism: Homo sapiens
Source: Harmonizome dataset PFOCR Pathway Figure Associations 2024
Set type: pathway
Association: protein-pathway associations extracted from figures in published literature
Measurement: association by literature curation

Genes (12):
TSC1, CCND1, NOS3, BCL2, CDC37, EIF4E, TSC2, MDM2, RAF1, EIF4EBP1, PTGS2, SFN

Gene list: PMC10528301__F3
An Overview of CD133 as a Functional Unit of Prognosis and Treatment Resistance in Glioblastoma (Pathway Figure Optical Character Recognition, )
Study: PMC10528301
Link: https://pfocr.wikipathways.org/figures/PMC10528301__F3.html
